RIMKLA (Homo sapiens): relations recorded in MSigDB transcription factor motif sets

RIMKLA has its expression controlled by FOXA2; GCM1; HIF1A; HNF1A; LEF1; LMO2; MAX; MYC; TCF3; ZEB1.